# CDH6

Organism: Homo sapiens
Source: Harmonizome dataset Pathway Commons Protein-Protein Interactions
Set type: interacting protein
Association: protein-protein associations from low-throughput or high-throughput protein-protein interaction data
Measurement: association by data aggregation

cadherin 6, type 2, K-cadherin (fetal kidney). This gene encodes a member of the cadherin superfamily. Cadherins are membrane glycoproteins that mediate homophilic cell-cell adhesion and play critical roles in cell differentiation and morphogenesis. The encoded protein is a type II cadherin and may play a role in kidney development as well as endometrium and placenta formation. Decreased expression of this gene may be associated with tumor growth and metastasis. [provided by RefSeq, May 2011] (NCBI Entrez Gene Database, 1004)

Genes (19):
CDH10, CDH18, CDH19, CDH7, CDH9, CSNK2A1, CSNK2A2, CSNK2B, CTNNB1, CTNND1, CTNND2, EGFR, ERBB2, ERBB3, ERBB4, FER, FYN, PTPN1, SRC

Link: http://www.ncbi.nlm.nih.gov/gene/1004
